Organism: Mus musculus
Source: Mouse Genome Informatics, Mammalian Phenotype annotations of single-gene genotypes

Genes whose perturbation gives this phenotype (5):
- Pmel (premelanosome protein): Pmel<tm1.1Sson>/Pmel<tm1.1Sson> PMID:21949658
- Mc1r (melanocortin 1 receptor): Mc1r<E-So4J>/Mc1r<+>
- Kitl (kit ligand): Kitl<M1Bao>/Kitl<+>; Kitl<Sl-so>/Kitl<+>; Kitl<Sl-13H>/Kitl<+>; 4 more
- Pax3 (paired box 3): Pax3<Rwa>/Pax3<+> PMID:28043919
- a (nonagouti): a<20H>/a<20H>

Phenotype: abnormal tail hair pigmentation
an anomaly in the expected coloration of hair on the dorsal and/or ventral surface of the tail
Identifier: MP:0009933
Parent terms: is a abnormal coat/hair pigmentation
